Gene set: TG(18:0/18:3(6Z,9Z,12Z)/18:3(9Z,12Z,15Z))
Species: Homo sapiens
Database: Harmonizome dataset HMDB Metabolites of Enzymes
Link: http://www.hmdb.ca/metabolites/HMDB45120
Set type: metabolite
Association: protein-metabolite associations by manual literature curation
Measurement: association by literature curation

Genes (34):
- SLC27A1 (solute carrier family 27 member 1)
- APOA1 (apolipoprotein A1)
- DGAT1 (diacylglycerol O-acyltransferase 1)
- MOGAT3 (monoacylglycerol O-acyltransferase 3)
- PLB1 (phospholipase B1)
- CPT2 (carnitine palmitoyltransferase 2)
- APOA4 (apolipoprotein A4)
- CPT1B (carnitine palmitoyltransferase 1B)
- DGAT2 (diacylglycerol O-acyltransferase 2)
- APOE (apolipoprotein E)
- P4HB (prolyl 4-hydroxylase subunit beta)
- MGLL (monoglyceride lipase)
- PNPLA4 (patatin like domain 4, phospholipase and triacylglycerol lipase)
- APOC3 (apolipoprotein C3)
- PNPLA3 (patatin like domain 3, 1-acylglycerol-3-phosphate O-acyltransferase)
- APOA5 (apolipoprotein A5)
- MOGAT2 (monoacylglycerol O-acyltransferase 2)
- LIPF (lipase F, gastric type)
- APOB (apolipoprotein B)
- CES1 (carboxylesterase 1)
- PNLIPRP2 (pancreatic lipase related protein 2 (gene/pseudogene))
- LPL (lipoprotein lipase)
- CPT1A (carnitine palmitoyltransferase 1A)
- LIPG (lipase G, endothelial type)
- CD36 (CD36 molecule (CD36 blood group))
- LIPA (lipase A, lysosomal acid type)
- CEL (carboxyl ester lipase)
- LIPE (lipase E, hormone sensitive type)
- PNLIPRP1 (pancreatic lipase related protein 1)
- MOGAT1 (monoacylglycerol O-acyltransferase 1)
- CETP (cholesteryl ester transfer protein)
- MTTP (microsomal triglyceride transfer protein)
- LIPC (lipase C, hepatic type)
- PNLIP (pancreatic lipase)
